Aff3 (AF4/FMR2 family, member 3)
Mus musculus, TransmiR v3, ChIP-seq

Level 1: binding at a predicted promoter (48):
- mmu-mir-124-3
- mmu-mir-7655
- mmu-mir-709
- mmu-mir-702
- mmu-mir-3099
- mmu-mir-103-1
- mmu-mir-101c
- mmu-mir-6541
- mmu-mir-6948
- mmu-mir-6927
- mmu-mir-6236
- mmu-mir-99b
- mmu-mir-8105
- mmu-let-7e
- mmu-mir-7028
- mmu-mir-935
- mmu-mir-7218
- mmu-mir-1955
- mmu-mir-7004
- mmu-mir-5104b
- mmu-mir-5125
- mmu-mir-1946b
- mmu-mir-7217
- mmu-mir-12191
- mmu-mir-28a
- mmu-mir-350
- mmu-mir-6374
- mmu-mir-6769b
- mmu-mir-7235
- mmu-mir-8098
- mmu-mir-3102
- mmu-mir-26a-1
- mmu-mir-12197
- mmu-mir-760
- mmu-mir-6546
- mmu-mir-7687
- mmu-mir-7a-1
- mmu-mir-7060
- mmu-mir-130a
- mmu-mir-675
- mmu-mir-3108
- mmu-mir-3063
- mmu-mir-1945
- mmu-mir-695
- mmu-mir-5103
- mmu-mir-125a
- mmu-mir-7005
- mmu-mir-146b

Level 2: binding at a promoter supported by high-throughput data (59):
- mmu-mir-1938
- mmu-mir-1947
- mmu-mir-1951
- mmu-mir-1958
- mmu-mir-1983
- mmu-mir-290a
- mmu-mir-291a
- mmu-mir-291b
- mmu-mir-292a
- mmu-mir-293
- mmu-mir-294
- mmu-mir-295
- mmu-mir-302a
- mmu-mir-302b
- mmu-mir-302c
- mmu-mir-302d
- mmu-mir-3064
- mmu-mir-3068
- mmu-mir-30c-1
- mmu-mir-30e
- mmu-mir-32
- mmu-mir-335
- mmu-mir-3569
- mmu-mir-367
- mmu-mir-5114
- mmu-mir-5121
- mmu-mir-5128
- mmu-mir-5617
- mmu-mir-5621
- mmu-mir-6371
- mmu-mir-6402
- mmu-mir-686
- mmu-mir-6900
- mmu-mir-6907
- mmu-mir-6910
- mmu-mir-692-3
- mmu-mir-6947
- mmu-mir-6952
- mmu-mir-6960
- mmu-mir-6970
- mmu-mir-6971
- mmu-mir-6979
- mmu-mir-698
- mmu-mir-6984
- mmu-mir-7024
- mmu-mir-7046
- mmu-mir-7052
- mmu-mir-7054
- mmu-mir-7059
- mmu-mir-706
- mmu-mir-7069
- mmu-mir-707
- mmu-mir-7073
- mmu-mir-7075
- mmu-mir-7225
- mmu-mir-7237
- mmu-mir-7661
- mmu-mir-7682
- mmu-mir-8093
